Curated Gene Ontology annotations of one organism
Evidence codes: ISS sequence or structural similarity

DNA binding (molecular function, GO:0003677)
- Q59J90 (DNA polymerase): enables, ISS

DNA nucleotidylexotransferase activity (molecular function, GO:0003912)
- DNTT (DNA nucleotidylexotransferase): enables, ISS

DNA polymerase activity (molecular function, GO:0034061)
- DNTT: enables, ISS

DNA-directed DNA polymerase activity (molecular function, GO:0003887)
- Q59J90: enables, ISS

L-lactate dehydrogenase (NAD+) activity (molecular function, GO:0004459)
- LDHA (L-lactate dehydrogenase A chain): enables, ISS

chemoattractant activity (molecular function, GO:0042056)
- fgf10 (Fibroblast growth factor): enables, ISS

chromatin binding (molecular function, GO:0003682)
- Q59J90: enables, ISS

class I DNA-(apurinic or apyrimidinic site) endonuclease activity (molecular function, GO:0140078)
- RPS3 (Small ribosomal subunit protein uS3): enables, ISS

growth factor activity (molecular function, GO:0008083)
- fgf10: enables, ISS

nucleotide binding (molecular function, GO:0000166)
- Q59J90: enables, ISS

signaling receptor binding (molecular function, GO:0005102)
- WNT-5B (Protein Wnt-5b): enables, ISS

DNA metabolic process (biological process, GO:0006259)
- DNTT: involved in, ISS

DNA repair (biological process, GO:0006281)
- Q59J90: NOT involved in, ISS

DNA replication (biological process, GO:0006260)
- Q59J90: involved in, ISS

DNA replication initiation (biological process, GO:0006270)
- Q59J90: involved in, ISS

DNA replication, synthesis of primer (biological process, GO:0006269)
- Q59J90: involved in, ISS

DNA strand elongation involved in DNA replication (biological process, GO:0006271)
- Q59J90: involved in, ISS

DNA synthesis involved in UV-damage excision repair (biological process, GO:1904161)
- Q59J90: NOT involved in, ISS

ERK1 and ERK2 cascade (biological process, GO:0070371)
- fgf10: involved in, ISS

branching morphogenesis of an epithelial tube (biological process, GO:0048754)
- fgf10: involved in, ISS

double-strand break repair via nonhomologous end joining (biological process, GO:0006303)
- Q59J90: involved in, ISS

lagging strand elongation (biological process, GO:0006273)
- Q59J90: involved in, ISS

leading strand elongation (biological process, GO:0006272)
- Q59J90: involved in, ISS

muscle cell differentiation (biological process, GO:0042692)
- WNT-5B: involved in, ISS

positive chemotaxis (biological process, GO:0050918)
- fgf10: involved in, ISS

positive regulation of ATP-dependent activity (biological process, GO:0032781)
- fgf10: involved in, ISS

positive regulation of DNA repair (biological process, GO:0045739)
- fgf10: involved in, ISS

positive regulation of G1/S transition of mitotic cell cycle (biological process, GO:1900087)
- fgf10: involved in, ISS

positive regulation of MAPK cascade (biological process, GO:0043410)
- fgf10: involved in, ISS

positive regulation of cell migration (biological process, GO:0030335)
- WNT-5B: involved in, ISS

positive regulation of convergent extension involved in gastrulation (biological process, GO:1904105)
- WNT-5B: involved in, ISS

positive regulation of epithelial cell proliferation (biological process, GO:0050679)
- fgf10: involved in, ISS

positive regulation of keratinocyte migration (biological process, GO:0051549)
- fgf10: involved in, ISS

positive regulation of lymphocyte proliferation (biological process, GO:0050671)
- fgf10: involved in, ISS

positive regulation of non-canonical Wnt signaling pathway (biological process, GO:2000052)
- WNT-5B: involved in, ISS

thymus development (biological process, GO:0048538)
- fgf10: involved in, ISS

urothelial cell proliferation (biological process, GO:0050674)
- fgf10: involved in, ISS

wound healing (biological process, GO:0042060)
- fgf10: involved in, ISS

alpha DNA polymerase:primase complex (cellular component, GO:0005658)
- Q59J90: part of, ISS

cell surface (cellular component, GO:0009986)
- fgf10: located in, ISS; is active in, ISS

chromatin (cellular component, GO:0000785)
- Q59J90: located in, ISS

cytoplasm (cellular component, GO:0005737)
- RPS3: located in, ISS

extracellular region (cellular component, GO:0005576)
- WNT-5A (Protein Wnt-5a): located in, ISS
- fgf10: located in, ISS
- WNT-1 (Protein Wnt-1): located in, ISS

melanosome (cellular component, GO:0042470)
- TYRP1 (5,6-dihydroxyindole-2-carboxylic acid oxidase): located in, ISS

melanosome membrane (cellular component, GO:0033162)
- TYRP1: located in, ISS

mitochondrial inner membrane (cellular component, GO:0005743)
- RPS3: located in, ISS

nuclear envelope (cellular component, GO:0005635)
- Q59J90: located in, ISS

nuclear matrix (cellular component, GO:0016363)
- Q59J90: located in, ISS

nucleolus (cellular component, GO:0005730)
- Q59J90: located in, ISS

nucleoplasm (cellular component, GO:0005654)
- Q59J90: located in, ISS

nucleus (cellular component, GO:0005634)
- Q59J90: located in, ISS
- fgf10: located in, ISS
- DNTT: located in, ISS
- RPS3: located in, ISS

plasma membrane (cellular component, GO:0005886)
- fgf10: located in, ISS

Organism: Ambystoma mexicanum
